positive regulation of T cell activation via T cell receptor contact with antigen bound to MHC molecule on antigen presenting cell
Homo sapiens, Gene Ontology annotations

Any process that activates or increases the frequency, rate or extent of T cell activation via T cell receptor contact with antigen bound to MHC molecule on antigen presenting cell.

Identifier: GO:2001190
Synonyms: positive regulation of T lymphocyte activation via T cell receptor contact with antigen bound to MHC molecule on antigen presenting cell; positive regulation of T-cell activation via T cell receptor contact with antigen bound to MHC molecule on antigen presenting cell; positive regulation of T-lymphocyte activation via T cell receptor contact with antigen bound to MHC molecule on antigen presenting cell
Parent terms: is a positive regulation of immune effector process; is a positive regulation of immune response; is a positive regulation of T cell activation; is a regulation of T cell activation via T cell receptor contact with antigen bound to MHC molecule on antigen presenting cell
Regulates: positively regulates T cell activation via T cell receptor contact with antigen bound to MHC molecule on antigen presenting cell
Aspect: biological process
Evidence codes: IDA direct assay; IEA electronic annotation; IMP mutant phenotype

Genes annotated directly (3):
- HLA-DMB (major histocompatibility complex, class II, DM beta): involved in, IMP PMID:8139689
- CD81 (CD81 molecule): involved in, IDA PMID:8766544; IEA
- LGALS9 (galectin 9): involved in, IDA (causally upstream of positive regulation of type II interferon production; causally upstream of positive regulation of tumor necrosis factor production; causally upstream of positive regulation of interleukin-2 production) PMID:16116184
